Organism: Homo sapiens
Source: Enrichr library Rummagene signatures
Set type: gene sets mined from supplementary tables of open-access papers
Resource: https://rummagene.com/

Labelled down (62):
- ITGA2 (integrin subunit alpha 2)
- IL11 (interleukin 11)
- ITGAM (integrin subunit alpha M)
- FLT3 (fms related receptor tyrosine kinase 3)
- IL5 (interleukin 5)
- CD14 (CD14 molecule)
- CSF2RA (colony stimulating factor 2 receptor subunit alpha)
- ITGA5 (integrin subunit alpha 5)
- FCGR1A (Fc gamma receptor Ia)
- CD37 (CD37 molecule)
- IL4R (interleukin 4 receptor)
- SIGLEC6 (sialic acid binding Ig like lectin 6)
- CD19 (CD19 molecule)
- HLA-DRB4 (major histocompatibility complex, class II, DR beta 4)
- ITGB3 (integrin subunit beta 3)
- CR1L (complement C3b/C4b receptor 1 like)
- CD3E (CD3 epsilon subunit of T-cell receptor complex)
- IL1A (interleukin 1 alpha)
- IL1B (interleukin 1 beta)
- CD8A (CD8 subunit alpha)
- IL6R (interleukin 6 receptor)
- CD59 (CD59 molecule (CD59 blood group))
- CR1 (complement C3b/C4b receptor 1 (Knops blood group))
- CSF3R (colony stimulating factor 3 receptor)
- HLA-DRB3 (major histocompatibility complex, class II, DR beta 3)
- IL6 (interleukin 6)
- EPO (erythropoietin)
- IL5RA (interleukin 5 receptor subunit alpha)
- CD38 (CD38 molecule)
- CD4 (CD4 molecule)
- CD3D (CD3 delta subunit of T-cell receptor complex)
- EPOR (erythropoietin receptor)
- FCGR1BP (Fc gamma receptor Ib, pseudogene)
- ITGA3 (integrin subunit alpha 3)
- ITGA1 (integrin subunit alpha 1)
- HLA-DRB1 (major histocompatibility complex, class II, DR beta 1)
- ITGA6 (integrin subunit alpha 6)
- TFRC (transferrin receptor)
- CD44 (CD44 molecule (IN blood group))
- GP1BA (glycoprotein Ib platelet subunit alpha)
- ITGA2B (integrin subunit alpha 2b)
- HLA-DRB5 (major histocompatibility complex, class II, DR beta 5)
- CD9 (CD9 molecule)
- GP1BB (glycoprotein Ib platelet subunit beta)
- KITLG (KIT ligand)
- IL11RA (interleukin 11 receptor subunit alpha)
- CD1D (CD1d molecule)
- FLT3LG (fms related receptor tyrosine kinase 3 ligand)
- CSF3 (colony stimulating factor 3)
- CR2 (complement C3d receptor 2)
- CD36 (CD36 molecule (CD36 blood group))
- CSF1R (colony stimulating factor 1 receptor)
- KIT (KIT proto-oncogene, receptor tyrosine kinase)
- CD33 (CD33 molecule)
- CD55 (CD55 molecule (Cromer blood group))
- THPO (thrombopoietin)
- IL9R (interleukin 9 receptor)
- ANPEP (alanyl aminopeptidase, membrane)
- CSF1 (colony stimulating factor 1)
- IL3RA (interleukin 3 receptor subunit alpha)
- ITGA4 (integrin subunit alpha 4)
- TNF (tumor necrosis factor)

Set: PMC8058711-thnov11p5831s3.xls-Kegg down-KEGG HEMATOPOIETIC CELL LINEAGE
Study: PMC8058711
